Organism: Homo sapiens
Source: Enrichr library GO Biological Process 2026
Set type: genes annotated to a Gene Ontology biological process
Resource: http://www.geneontology.org/

Genes (9):
GATD1, ADH5, HOGA1, AGXT2, PDXP, ADH4, ALDH3B1, AGXT, ALDH2

Gene set: Aldehyde Catabolic Process (GO:0046185)
